Organism: Rattus norvegicus
Source: MSigDB C2, Enrichment Map gene sets
Note: members projected from human orthologs

Genes (12):
C5 Icam1 Icam2 Ifng Il1a Itgal Itgam Itgb2 Sell Selp Selplg Tnf

Pathway: BIOCARTA_GRANULOCYTES_PATHWAY
